Compounds and their targets, DGIdb
Organism: Homo sapiens

Resorcinol compound 24: TYR (TTD)
Resorcinol compound 26: TYR (TTD)
Resorcinol compound 28: TYR (TTD)
Resorcinol compound 34: TYR (TTD)
Resorcinol compound 4: TYR (TTD)
Resorcinol compound 5: TYR (TTD)
Resorcinol compound 6: TYR (TTD)
3-(phenoxymethyl) benzylamine derivative 6: TYR (TTD)
Aromatic hydrazine carboxyimidoamide derivative 1: TYR (TTD)
Aromatic hydrazine carboxyimidoamide derivative 2: TYR (TTD)
Aromatic hydrazine carboxyimidoamide derivative 4: TYR (TTD)
Aromatic hydrazine carboxyimidoamide derivative 6: TYR (TTD)
Benzoic acid linked peptide analog 2: TYR (TTD)
Benzoic acid linked peptide analog 4: TYR (TTD)
Benzothiazole analog 5: TYR (TTD)
Benzothiazoline derivative 1: TYR (TTD)
Beta-phenyl-alpha,beta-unsaturated carbonyl derivative 10: TYR (TTD)
Beta-phenyl-alpha,beta-unsaturated carbonyl derivative 12: TYR (TTD)
Beta-phenyl-alpha,beta-unsaturated carbonyl derivative 14: TYR (TTD)
Beta-phenyl-alpha,beta-unsaturated carbonyl derivative 6: TYR (TTD)
Cyclohexyl carbamate derivative 6: TYR (TTD)
Diamine derivative 1: TYR (TTD)
3-(phenoxymethyl) benzylamine derivative 5: TYR (TTD)
P-coumaric acid derivative 2: TYR (TTD)
P-coumaric acid derivative 4: TYR (TTD)
PMID26815044-Compound-115: TYR (TTD)
PMID26815044-Compound-122: TYR (TTD)
PMID26815044-Compound-126: TYR (TTD)
PMID26815044-Compound-30: TYR (TTD)
PMID26815044-Compound-32: TYR (TTD)
PMID26815044-Compound-50: TYR (TTD)
PMID26815044-Compound-51: TYR (TTD)
Polyhydroxy benzamide derivative 1: TYR (TTD)
Polyhydroxy benzamide derivative 2: TYR (TTD)
Resorcinol compound 10: TYR (TTD)
Resorcinol compound 14: TYR (TTD)
Resorcinol compound 16: TYR (TTD)
Resorcinol compound 18: TYR (TTD)
Resorcinol compound 22: TYR (TTD)
Resorcinol compound 31: TYR (TTD)
